Organism: Homo sapiens
Source: Probes & Drugs

Targets (4):
- ADRA1A (adrenoceptor alpha 1A): partial agonist; biochemical pActivity 6.2
- ADRA1B (adrenoceptor alpha 1B): partial agonist; biochemical pActivity 5.1
- ADRA1D (adrenoceptor alpha 1D): partial agonist; biochemical pActivity 5.4
- ADRA2C (adrenoceptor alpha 2C): cellular pActivity 5.7

Compound: NS-49
